microRNA set: MLLT3
Species: Homo sapiens
Database: miEAA, miRTarBase mature

microRNAs (10):
hsa-miR-124-3p, hsa-miR-1277-5p, hsa-miR-190a-3p, hsa-miR-223-5p, hsa-miR-3924, hsa-miR-410-3p, hsa-miR-5011-5p, hsa-miR-511-3p, hsa-miR-5692b, hsa-miR-5692c
